# Perineurioma

Organism: Homo sapiens
Source: Harmonizome dataset DisGeNET Gene-Disease Associations
Set type: disease
Association: gene-disease associations curated from genetic association studies
Measurement: genetic association by data aggregation from genome-wide association and other genetic association studies

Genes (18):
- ABL1 (ABL proto-oncogene 1, non-receptor tyrosine kinase)
- ADD3 (adducin 3)
- ALK (ALK receptor tyrosine kinase)
- BCL6 (BCL6 transcription repressor)
- BRAF (B-Raf proto-oncogene, serine/threonine kinase)
- CD34 (CD34 molecule)
- CDKN2A (cyclin dependent kinase inhibitor 2A)
- DERL2 (derlin 2)
- EED (embryonic ectoderm development)
- FOXR2 (forkhead box R2)
- NF1 (neurofibromin 1)
- NF2 (NF2, moesin-ezrin-radixin like (MERLIN) tumor suppressor)
- PEG10 (paternally expressed 10)
- RTL1 (retrotransposon Gag like 1)
- SETMAR (SET and mariner transposase domain methyltransferase)
- SUZ12 (SUZ12 polycomb repressive complex 2 subunit)
- TP53 (tumor protein p53)
- TRAF7 (TNF receptor associated factor 7)

Link: https://www.disgenet.org/browser/0/1/0/C0751691
